# protein localization to microvillus

Organism: Canis lupus familiaris
Source: Gene Ontology annotations
Aspect: biological process
Evidence codes: IEA electronic annotation

A process in which a protein is transported to, or maintained in, a location within a microvillus.

Genes annotated directly (1):
- USH1C (USH1 protein network component harmonin): involved in, IEA

Identifier: GO:1904106
Synonyms: protein localisation in microvillus; protein localisation to microvillus; protein localization in microvillus
Parent terms: is a protein localization to actin cytoskeleton
